abnormal memory B cell physiology
Mus musculus, Mouse Genome Informatics, Mammalian Phenotype annotations of single-gene genotypes

abnormal function of a distinctly differentiated long-lived B cell that is readily activated upon reencounter of its antigenic determinant; memory B cells differentiate from antigen-activated B cells which have been selected for expression of higher affinity immunoglobulin

Identifier: MP:0008194
Parent terms: is a abnormal B cell physiology

Genes whose perturbation gives this phenotype (1):
- Zeb1 (zinc finger E-box binding homeobox 1): Zeb1<m1Btlr>/Zeb1<m1Btlr> PMID:22761313
